Organism: Drosophila melanogaster
Source: FlyBase gene groups

Members (11):
C1GalTA, CG18558, CG2975, CG2983, CG3119, CG34056, CG34057, CG34451, CG34452, CG8708, tgy

Gene group: Core 1 beta 1,3-galactosyltransferases (C1GALT)
Identifier: FBgg0001320
Parent terms: subgroup of Galactosyltransferases (GALT)
